# Hand muscle weakness

Organism: Homo sapiens
Source: DisGeNET, all sources
Class: Finding

Score 0.1 to 0.3 (14):
DCTN1, HARS1, LAMB2, MYH7, PDK3, POLG, SPG7, TK2, COLQ, MFN2, BICD2, BSCL2, PNPLA2, REEP1

UMLS: C0239831
